Organism: Homo sapiens
Source: miEAA, miRWalk Organs mature

microRNAs (1):
hsa-miR-34a-5p

microRNA set: Cytosol
